# GOBP_REGULATION_OF_TOLL_LIKE_RECEPTOR_3_SIGNALING_PATHWAY

Organism: Mus musculus
Source: MSigDB 2026.2.Mm, GO biological process

regulation of toll-like receptor 3 signaling pathway

Members (13):
Hcfc2, Znrf1, Tirap, Ubqln1, Tnfaip3, Tlr3, Trim3, F2rl1, Ptpn22, Wdfy1, Peli1, Src, Rnf170

Exact source: GO:0034139
